Compound: PD228302
Species: Homo sapiens
Database: Probes & Drugs

Targets (4):
- MAPT (microtubule associated protein tau): biochemical pActivity 5.5
- RORC (RAR related orphan receptor C): biochemical pActivity 6.1
- LMNA (lamin A/C): biochemical pActivity 5.4
- ALDH1A1 (aldehyde dehydrogenase 1 family member A1): biochemical pActivity 4.7
